PMC3157296__F8
Homo sapiens, Harmonizome dataset PFOCR Pathway Figure Associations 2023

Cell Autonomous Role of PTEN in Regulating Castration-Resistant Prostate Cancer Growth (Pathway Figure Optical Character Recognition, )

Study: PMC3157296
Link: https://pfocr.wikipathways.org/figures/PMC3157296__F8.html
Set type: pathway

Genes (7):
EGR1, EZH2, AR, FKBP5, JUN, MTOR, PTEN
